Organism: Homo sapiens
Source: Enrichr library Rare Diseases AutoRIF ARCHS4 Predictions
Set type: genes associated with a disease
Resource: https://amp.pharm.mssm.edu/geneshot/

Genes (200):
MPRIP, SSC5D, MFGE8, PCOLCE, TFE3, CIC, SHC1, MXRA5, C1S, MYLK, COL1A1, FBN1, MICAL2, MMP14, CLMP, KIRREL1, MMP2, COL5A1, NFE2L1, PTK7, VASN, RCN3, LAMP1, TSPAN9, CHPF2,
SKI, ITGBL1, CRTAP, CAVIN1, COPZ2, TBC1D2B, SNX9, WDR1, NID1, NTN4, TAOK2, ZCCHC24, COL3A1, LRRC32, PXDN, HDLBP, PLXNB2, TAGLN, CALD1, CD81, EPAS1, MYOF, GAS6, SH3PXD2B, ADAM33,
OSMR, VCL, DAB2, COL6A1, TIMP2, CNOT12, CALU, MYH9, SLC39A7, EHD2, ZNF469, IGFBP4, ATP2B4, TPM4, NDST1, RRAS, MRGPRF, SLC12A4, TNS2, DDR2, NEK7, CKAP4, LAMC1, BMP1, LRP10,
FBLN2, NID2, GPC1, ZDHHC5, SLIT3, FRMD6, MGAT1, COL6A3, SURF4, CTIF, ANKRD52, COL5A2, NUCB1, LTBP2, NIBAN2, ADGRA2, RECK, EFEMP2, PODN, SERPINH1, RAB11FIP5, NOTCH2, LMNA, ARHGEF17, FBLN5,
MAP4, LASP1, ADAMTS2, H6PD, CCDC80, NCOR2, HTRA1, ITGB1, ECE1, LOX, AFAP1, ACTN4, C1R, EVC, TRAM2, ANGPTL2, SDF4, LOXL1, ELN, CRIM1, MXRA8, EMILIN1, CDC42BPB, ISLR, CDH11,
ANO6, CYBRD1, SH3PXD2A, ABL1, HEG1, ITGA11, SNX33, NBL1, PLXND1, TNS1, SPARC, GALNT2, RRBP1, TNS3, FSTL1, IGFBP6, SELENON, FKBP9, CLIC4, GANAB, INF2, CYTH3, COL16A1, FKBP10, INPPL1,
LRP1, TRIO, LAMA4, SCARF2, SEC61A1, COL18A1, MRC2, ENG, PDGFRB, ZC3H7B, MARVELD1, CDC42EP1, SMTN, ITGB5, PLOD1, LOXL2, JCAD, CYB5R3, PARVA, BGN, AKT1, CCN2, MYL9, KANK2, ACTN1,
CD248, NFATC4, COL1A2, LAMB2, PRRX1, FN1, TLN1, CREB3L1, POFUT2, COL6A2, COL12A1, COL4A2, CD151, RPS6KA2, EXT1, MYO1C, LAMB1, SLC39A13, PDLIM7, LAMA2, FLNA, PXDC1, TWIST2, SYDE1, SORBS3

Gene list: Marfan syndrome
